Organism: Caenorhabditis elegans
Source: WormBase phenotype annotations

Genes whose perturbation gives this phenotype (2):
- daf-7 (Dauer larva development regulatory growth factor daf-7): (allele) WBPaper00058743
- npr-1 (Neuropeptide receptor npr-1): (allele) WBPaper00058743

Phenotype: burrowing in response to high population density increased
Greater quantities of worms burrow into and stay below the surface of the agar when high densities of nematodes are maintained on agar compared to controls (Hodgkin and Doniach, 1997).
Identifier: WBPhenotype:0002560
Parent terms: is a burrowing abnormal
